Structure: caudal neuropore
Species: Mus musculus
Database: Alliance of Genome Resources curated wild-type expression
Identifier: EMAPA:16526
Parent terms: is a neuropore; part of future spinal cord
Aspect: anatomical structure

Genes expressed here (21):
- Sp8 (trans-acting transcription factor 8): (TS14, RNA in situ) PMID:14526104
- Dlx5 (distal-less homeobox 5): (TS14, RNA in situ) PMID:10433912
- Epha2 (Eph receptor A2): (TS15, RNA in situ) PMID:7918100; (TS14, RNA in situ) PMID:7918100; 1 more
- Notch2 (notch 2): (TS15, RNA in situ) PMID:8645602
- Rarg (retinoic acid receptor, gamma): (TS16, RNA in situ) PMID:7720576
- Nav2 (neuron navigator 2): (TS15, RNA in situ) PMID:15158073
- Vcan (versican): (TS15, RNA in situ) PMID:9486530
- Uchl3 (ubiquitin carboxyl-terminal esterase L3 (ubiquitin thiolesterase)): (TS15, RNA in situ) PMID:10713173
- Sapcd2 (suppressor APC domain containing 2): (TS15, RNA in situ) PMID:15567712
- Sp6 (trans-acting transcription factor 6): (TS14, RNA in situ) PMID:14551215
- Msx1 (msh homeobox 1): (TS15, RNA in situ) PMID:2565810; (TS15, RNA in situ) PMID:1685989
- Ran (RAN, member RAS oncogene family): (TS14, RNA in situ) PMID:11900983
- T (brachyury, T-box transcription factor T): (TS15, RNA in situ) PMID:7720590
- Myog (myogenin): (TS16, RT-PCR) PMID:7956819
- Gldc (glycine decarboxylase): (TS14, RNA in situ) PMID:25736695
- Cdh1 (cadherin 1): (TS15, immunohistochemistry) PMID:37068590
- Myl9 (myosin, light polypeptide 9, regulatory): (TS14, immunohistochemistry) PMID:28607062
- Myf5 (myogenic factor 5): (TS14, RT-PCR) PMID:7956819; (TS16, RT-PCR) PMID:7956819
- Ctnnb1 (catenin beta 1): (TS14, immunohistochemistry) PMID:28607062
- Zbtb16 (zinc finger and BTB domain containing 16): (TS15, immunohistochemistry) PMID:7892256
- Rarb (retinoic acid receptor, beta): (TS16, RNA in situ) PMID:7720576
